Organism: Canis lupus familiaris
Source: Gene Ontology annotations
Aspect: biological process
Evidence codes: IEA electronic annotation

Genes annotated directly (3):
- IFT27 (intraflagellar transport 27): involved in, IEA
- LZTFL1 (leucine zipper transcription factor like 1): involved in, IEA
- GRK2 (G protein-coupled receptor kinase 2): involved in, IEA

GO term: negative regulation of protein localization to ciliary membrane
Any process that stops, prevents or reduces the frequency, rate or extent of protein localization to ciliary membrane.
Identifier: GO:1903568
Synonyms: down regulation of protein localisation in ciliary membrane; down regulation of protein localisation to ciliary membrane; down regulation of protein localization in ciliary membrane; down regulation of protein localization to ciliary membrane; down-regulation of protein localisation in ciliary membrane; down-regulation of protein localisation to ciliary membrane
Parent terms: is a negative regulation of protein localization to cilium; is a regulation of protein localization to ciliary membrane; is a negative regulation of protein localization to cell periphery; is a negative regulation of protein localization to membrane
Regulates: negatively regulates protein localization to ciliary membrane
